Organism: Drosophila melanogaster
Source: FlyEnrichr library GO Biological Process 2018
Set type: genes annotated to a Gene Ontology biological process

Genes (40):
aos, Bap60, brat, brm, CG5214, COX4, COX5A, COX7C, Ctr9, Delta, EcR, ed, emc, erm, Etfb, HDAC3, heca, Hs3st-B, kto, l(2)gl, MAGE, MED10, MED11, MED22, MED27,
MED31, MED4, MED6, MED9, mor, mts, N, numb, osa, polo, pros, Snr1, stl, tws, UQCR-14

Set: negative regulation of neurogenesis (GO:0050768)
